nuclear export
Arabidopsis thaliana, Gene Ontology annotations

The directed movement of substances out of the nucleus.

Identifier: GO:0051168
Synonyms: export from nucleus; nucleus export; substance nuclear export
Parent terms: is a nucleocytoplasmic transport
Child terms with annotated genes: ribosomal subunit export from nucleus (16); RNA export from nucleus (49); protein export from nucleus (15)
Aspect: biological process
Evidence codes: IBA biological aspect of ancestor; IDA direct assay; IEA electronic annotation

Genes annotated directly (4):
- AT2G30060 (Pleckstrin homology (PH) domain superfamily protein): involved in, IBA
- AT3G04490 (exportin-4 protein): acts upstream of or within, IDA
- RANBP1 (RAN binding protein 1): involved in, IBA
- SIRANBP (Pleckstrin homology (PH) domain superfamily protein): involved in, IBA

Genes annotated directly: involved in, IEA (5):
- AT1G12930 (ARM repeat superfamily protein)
- AT3G08960 (ARM repeat superfamily protein)
- AT4G38092 (exportin-4 protein)
- AT5G06120 (ARM repeat superfamily protein)
- MOS14 (ARM repeat superfamily protein)

Further genes annotated to more specific terms (64):
EER5, CBP20, AT4G31520, THO1, AT3G49990, RAN-1, AT4G32910, MOS11, AT1G52380, PUM23, AT1G63540, NUP155, AT1G10390, ABH1, EMB2766, AT1G59660, THO5, HST, DWA1, THO2, AT4G23910, TEX1, XPO1B, XPO1A, RAN4,
AT2G05120, DSS1(I), LNO1, RID2, eIF6A, AT3G27100, LOS4, AT5G02530, RAE1, AT3G15970, GLE1, RAN2, AT3G07090, NUA, AT3G14120, THO7, AT3G20430, AT2G46520, DSS1(V), AT2G41620, eIF6B, SAC3C, GRP7, SAR1, AT5G59950,
AT3G17340, ALY4, MOS7, AT1G66260, NUP1, PSD, CTEXP, AT3G57350, AT4G05523, AT4G38760, SAC3B, RAN3, AT1G13160, NMD3
